GO term: folic acid metabolic process
Species: Homo sapiens
Database: Gene Ontology annotations
Description: The chemical reactions and pathways involving folic acid, pteroylglutamic acid. Folic acid is widely distributed as a member of the vitamin B complex and is essential for the synthesis of purine and pyrimidines.
Identifier: GO:0046655
Synonyms: folate metabolic process; folate metabolism; folic acid metabolism; vitamin B9 metabolic process; vitamin B9 metabolism; vitamin M metabolic process
Parent terms: is a folic acid-containing compound metabolic process; is a dicarboxylic acid metabolic process
Child terms with annotated genes: folic acid catabolic process (1)
Aspect: biological process
Evidence codes: IBA biological aspect of ancestor; IDA direct assay; IEA electronic annotation; IMP mutant phenotype; ISS sequence or structural similarity; TAS traceable author statement

Genes annotated directly (8):
- ALDH1L2 (aldehyde dehydrogenase 1 family member L2): involved in, IEA
- DHFR (dihydrofolate reductase): involved in, ISS; IBA
- DHFR2 (dihydrofolate reductase 2): involved in, TAS; IBA
- MTHFD1 (methylenetetrahydrofolate dehydrogenase, cyclohydrolase and formyltetrahydrofolate synthetase 1): acts upstream of, ISS (causally upstream of L-methionine metabolic process) | involved in, IMP (occurs in fibroblast; causally upstream of L-methionine biosynthetic process) PMID:25633902; IEA
- MTHFD2 (methylenetetrahydrofolate dehydrogenase (NADP+ dependent) 2, methenyltetrahydrofolate cyclohydrolase): involved in, TAS; IEA
- MTHFD2L (methylenetetrahydrofolate dehydrogenase (NADP+ dependent) 2 like): involved in, TAS; IEA
- MTRR (5-methyltetrahydrofolate-homocysteine methyltransferase reductase): involved in, IDA PMID:11466310; ISS; IEA
- SHMT1 (serine hydroxymethyltransferase 1): involved in, IDA PMID:11278996; TAS

Genes annotated directly: involved in, TAS (6):
- FOLR2 (folate receptor beta)
- FPGS (folylpolyglutamate synthase)
- MTHFS (methenyltetrahydrofolate synthetase)
- SLC19A1 (solute carrier family 19 member 1)
- SLC25A32 (solute carrier family 25 member 32)
- SLC46A1 (solute carrier family 46 member 1)
